Organism: Arabidopsis thaliana
Source: miEAA, SM2miR mature

microRNAs (7):
- ath-miR164a
- ath-miR165a-3p
- ath-miR166a-3p
- ath-miR167a-5p
- ath-miR168a-5p
- ath-miR169a-5p
- ath-miR319a

microRNA set: Abscisic acid (ABA)
